Phenotype: abnormal neural crest morphology
Species: Xenopus laevis
Database: Xenbase phenotype annotations
Description: Any unspecified morphological anomaly of the neural crest, such as, for example, abnormal shape or colour.
Identifier: XPO:0102000
Synonyms: abnormal morphology of neural crest

Genes whose perturbation gives this phenotype (7):
- rad21.S (RAD21 cohesin complex component S homeolog): mRNA injection PMID:33096935
- rbm38.L (RNA binding motif protein 38 L homeolog): mRNA injection PMID:22261149
- rbm38.S (RNA binding motif protein 38 S homeolog): mRNA injection PMID:22261149
- asxl3.L (ASXL transcriptional regulator 3 L homeolog): morpholino injection PMID:32132929
- kmt2d.L (lysine methyltransferase 2D L homeolog): morpholino injection PMID:31813957
- kmt2d.S (lysine methyltransferase 2D S homeolog): morpholino injection PMID:31813957
- rad21.L (RAD21 cohesin complex component L homeolog): mRNA injection PMID:33096935
